Gene set: vent
Species: Danio rerio
Database: FishEnrichr library Phenotype GeneRIF Predicted zscore
Set type: genes predicted for the term from their co-expression with genes already linked to it

Genes (108):
- akap12b (A-kinase anchoring protein 12b)
- apela (apelin receptor early endogenous ligand)
- asb11 (ankyrin repeat and SOCS box containing 11)
- atp2b1a (ATPase plasma membrane Ca2+ transporting 1a)
- aurka (aurora kinase A)
- bmp2b (bone morphogenetic protein 2b)
- bmp7a (bone morphogenetic protein 7a)
- bms1 (BMS1 ribosome biogenesis factor)
- brd2a (bromodomain containing 2a)
- cart4 (cocaine- and amphetamine-regulated transcript 4)
- ccnd1 (cyclin D1)
- cdc25b (cell division cycle 25B)
- cdc6 (cell division cycle 6 homolog (S. cerevisiae))
- cdt1 (chromatin licensing and DNA replication factor 1)
- cdx4 (caudal type homeobox 4)
- cfdp1 (chromatin remodeling protein CFDP1)
- chd7 (chromodomain helicase DNA binding protein 7)
- cnot8 (CCR4-NOT transcription complex, subunit 8)
- ctcf (CCCTC-binding factor (zinc finger protein))
- cxcr4a (C-X-C motif chemokine receptor 4a)
- cyp26a1 (cytochrome P450 family 26 subfamily A member 1)
- ddx27 (DEAD-box helicase 27)
- ddx39ab (DExD-box helicase 39Ab)
- desi2 (desumoylating isopeptidase 2)
- dhx16 (DEAH-box helicase 16)
- dkc1 (dyskerin pseudouridine synthase 1)
- dkk1b (dickkopf WNT signaling pathway inhibitor 1b)
- dtl (denticleless E3 ubiquitin protein ligase adapter)
- dvl2 (dishevelled segment polarity protein 2)
- efnb2b (ephrin B2b)
- elavl1a (ELAV like RNA binding protein 1a)
- elovl7b (ELOVL fatty acid elongase 7b)
- esco2 (establishment of sister chromatid cohesion N-acetyltransferase 2)
- etv4 (ETS variant transcription factor 4)
- etv5b (ETS variant transcription factor 5b)
- eve1 (even-skipped-like1)
- ezh2 (enhancer of zeste 2 polycomb repressive complex 2 subunit)
- fbl (fibrillarin rRNA 2'-O-methyltransferase)
- foxa3 (forkhead box A3)
- foxi1 (forkhead box i1)
- fzd7b (frizzled class receptor 7b)
- galnt3 (UDP-N-acetyl-alpha-D-galactosamine:polypeptide N-acetylgalactosaminyltransferase 3 (GalNAc-T3))
- gbx1 (gastrulation brain homeobox 1)
- gdf3 (growth differentiation factor 3)
- gna13b (G protein subunit alpha 13b)
- grhl3 (grainyhead like transcription factor 3)
- gsc (goosecoid)
- gspt1l (G1 to S phase transition 1, like)
- has2 (hyaluronan synthase 2)
- hcfc1a (host cell factor C1a)
- hdac1 (histone deacetylase 1)
- her1 (hairy-related 1)
- her5 (hairy-related 5)
- her7 (hairy and enhancer of split related-7)
- hes3 (hes family bHLH transcription factor 3)
- hes6 (hes family bHLH transcription factor 6)
- hspb1 (heat shock protein family B (small) member 1)
- id1 (inhibitor of DNA binding 1, HLH protein)
- irx7 (iroquois homeobox 7)
- kri1 (KRI1 homolog)
- leo1 (LEO1 component of Paf1/RNA polymerase II complex)
- lft1 (lefty1)
- lft2 (lefty2)
- mapk14a (mitogen-activated protein kinase 14a)
- med27 (mediator complex subunit 27)
- metap2b (methionyl aminopeptidase 2b)
- mych (myelocytomatosis oncogene homolog)
- ncaph (non-SMC condensin I complex, subunit H)
- nipblb (NIPBL cohesin loading factor b)
- noto (notochord homeobox)
- nucleolin (nucleolin multifunctional protein)
- pnn (pinin, desmosome associated protein)
- pnrc2 (proline-rich nuclear receptor coactivator 2)
- pou5f3 (POU domain, class 5, transcription factor 3)
- prdm14 (PR domain containing 14)
- rac1a (Rac family small GTPase 1a)
- racgap1 (Rac GTPase activating protein 1)
- rarab (retinoic acid receptor, alpha b)
- rbmx (RNA binding motif protein X-linked)
- ror2 (receptor tyrosine kinase-like orphan receptor 2)
- ryk (receptor like tyrosine kinase)
- sae1 (SUMO1 activating enzyme subunit 1)
- sall4 (spalt-like transcription factor 4)
- sfrp1a (secreted frizzled-related protein 1a)
- slc43a1a (solute carrier family 43 member 1a)
- smad5 (SMAD family member 5)
- smarca4a (SWI/SNF related BAF chromatin remodeling complex subunit ATPase 4a)
- smo (smoothened, frizzled class receptor)
- snai1a (snail family zinc finger 1a)
- snu13b (SNU13 homolog, small nuclear ribonucleoprotein b (U4/U6.U5))
- snw1 (SNW domain containing 1)
- sox11b (SRY-box transcription factor 11b)
- sox3 (SRY-box transcription factor 3)
- sox32 (SRY-box transcription factor 32)
- sp1 (sp1 transcription factor)
- ssrp1a (structure specific recognition protein 1a)
- stm (starmaker)
- tbx16 (T-box transcription factor 16)
- tbxta (T-box transcription factor Ta)
- tdgf1 (teratocarcinoma-derived growth factor 1)
- tp53 (tumor protein p53)
- ttk (ttk protein kinase)
- uhrf1 (ubiquitin-like with PHD and ring finger domains 1)
- vangl2 (VANGL planar cell polarity protein 2)
- vgll4l (vestigial like 4 like)
- vox (ventral homeobox)
- vrtn (vertebrae development associated)
- wnt11 (wingless-type MMTV integration site family, member 11)
